Transcription factor: ZBTB26 (zinc finger and BTB domain containing 26)
Species: Homo sapiens
Database: ChEA3 tissue library, brain
Content: genes co-expressed with the factor in samples of this tissue

Co-expressed genes (300):
RP11-44F14.4, AK4P4, CICP26, RP11-767C4.1, CICP5, PGK2, RP11-386M24.1, ZNF724, BUB3P1, CD79A, RP11-84C10.1, DZIP1, MPZL3, ABCD3, IPO8, RP11-885L14.1, CD8B, AC016716.1, CICP14, ZUP1, ZNF292, RP11-497H16.8, ROCK1, GHC-210E9.2, HCG4P5,
AP000662.9, MOB1A, SRSF6, DCUN1D4, SPAG11B, RP11-10L12.2, PRSS29P, GAPT, RAD17, MKRN2OS, UBE2W, DCAF13, AC008074.5, ORC3, ARHGAP18, ABCA13, SLC30A4, ZNF528, SLC25A5P4, RP11-1198D22.1, COPB1, ZNF416, BRCA2, RP11-85G20.1, SDCBP,
DOK3, OR5AN2P, RP11-846F4.11, AC073052.1, C2orf42, MAF, PTCD2P2, ZFAND6, RP11-191A15.4, MARCKS, CYP4A11, RP11-288H12.3, RPS20P20, ODR4, VBP1, RPEP2, FBXO11, ARF4P4, NLRC4, CDK1, RPL31P35, SBNO1, UBE2FP1, PRR13P2, PSPHP1,
POLR2B, RAB30, ZNF709, CRISPLD1, CSNK1A1, CCDC30, CROCCP3, NKTR, DDAH1, FAM117B, VPS35, RP11-497H16.5, JADE1, INSM2, PAIP1, TECRL, ATAD1, RP11-812E19.14, PPIL3, TRMT61B, CTD-3105H18.4, CALM2, DMTF1, TMEM88, KRT17P5,
RP5-849L7.1, AC007064.25, TAL2, RPL31P20, SEC31A, HMGCS1, CTA-298G8.2, OR4A14P, ZCCHC2, CASP5, BFSP2, UBXN2B, C3orf38, STMN1, DCUN1D1, POU5F1P4, RP11-349G13.3, EMBP1, RAB28P3, TAB3P1, BTF3P8, BNIP3P17, RPL7P35, H3-3B, SLC12A8,
COMMD3-BMI1, NPAT, RP11-428P16.3, NUP62CL, SLFN12, PIGF, SLC10A7, POLI, KANSL3, DTD2, TCF12, SLC39A11, GLIPR1L1, GUSBP9, B3GALT1, SLC30A1, PPIAL4C, VPS35P1, RP11-548K12.3, RAB11A, RP4-675G8.3, LRRC17, WHR1B, BCLAF1, CTD-2213F21.1,
CCNB1IP1P1, ESCO1, TRIB2, ZNF230, IQCF1, RP11-554D14.3, ALDH7A1P2, KRT17P7, DNAI7, HAS2, MRPL48P1, SASS6, KDM6A, TSPYL3, SLC22A12, IPO5P1, NATP, IAH1, RP11-367O10.1, POLR3GL, GSAP, SCYL2, KBTBD6, OTUB2, ZMYM2,
MMADHC, ETV4, SEPTIN7, REV3L, ZNF286A, PARP14, EIF4E, WTAP, R3HDML, BRAFP1, POTEC, CDR2, STXBP3, DCLRE1C, DFFA, HSPE1-MOB4, TMSB4XP2, LRRC4C, HLA-DPB2, H3P16, AC010740.1, MORF4L1, NAP1L4P1, AP003419.11, TMT1B,
POC1B, CHD1, KRCC1, ZNF209P, ARID2, GIMAP1, OSTC, ADGRE4P, AC255093.2, NUCLEOLINP1, ATPSCKMT, CLDN12, BRD8, SLC30A7, PCMTD2, GALNT5, CAPZA2, CBX1P4, SLC7A13, CCDC14, TMEM41B, PAFAH1B2, FOSL1P1, ZNF451, TMEM131,
SEPTIN7P7, TAS2R9, AC073264.6, HMBOX1, CAPZA1, RAD9B, CLEC20A, APOL4, CCT8, AL138479.3, CLEC4E, TUBGCP5, RARS2, PPP1CB, RBM7, ACTR3C, C5orf22, RP11-686D22.10, CHURC1-FNTB, CDC123, KLRC1, AC009517.2, DNAJB4, ARL4C, MON1B,
PMS2P10, CORO2A, RP11-744K17.3, BAG4, TVP23B, HAT1, AC093616.4, SPP2, AP3B1, ABHD17C, NHSL1, REG1B, OR52B6, RP1-274L7.4, RP11-40C6.2, SLC9D1, OOSP1P2, RP11-505K9.3, UBE2Q2P1, RPL7P52, AC144530.1, CNGB3, RP11-21M7.2, KANSL1L, ETV1,
ORC2, SMIM22, AC139085.2, LRRCC1, RPL13AP17, ABCA8, UBA6, MRPL50, DUOX2, GPR75, DCBLD1, ADRB3, PDZRN4, RFX8, ST6GALNAC5, CDC42, ADPRM, ITGB3BP, SPRY1, SYNC, PIEZO1P2, RP11-220H4.6, RP3-382I10.7, CHP1, AC004854.5
